MP_ABNORMAL_INTERFRONTAL_BONE_MORPHOLOGY
Mus musculus, MSigDB 2026.2.Mm, Mammalian Phenotype Ontology

any structural anomaly or presence of a bone between the frontal bones in the skull; an extra bony plate within the anterior fontanelle that is not usually present

Exact source: MP:0008818

Members (5):
- Gli3 (GLI-Kruppel family member GLI3)
- Pfas (phosphoribosylformylglycinamidine synthase (FGAR amidotransferase))
- Tet1 (tet methylcytosine dioxygenase 1)
- Wnt9a (WNT family member 9A)
- Zic3 (zinc finger protein of the cerebellum 3)
